apical dendrite
Gallus gallus, Gene Ontology annotations

A dendrite that emerges near the apical pole of a neuron. In bipolar neurons, apical dendrites are located on the opposite side of the soma from the axon.

Identifier: GO:0097440
Parent terms: is a dendrite
Aspect: cellular component
Evidence codes: IEA electronic annotation

Genes annotated directly (1):
- MAP2 (microtubule associated protein 2): is active in, IEA

Genes annotated directly: located in, IEA (4):
SEZ6, NEURL1, SLC4A10, CLU
